Gene list: PMC5189935-pmed.1002201.s013.xlsx-HR-HER2- Deletion-10Q23 31 ERBB2
Species: Homo sapiens
Database: Enrichr library Rummagene kinases
Study: PMC5189935
Set type: gene sets mined from supplementary tables of open-access papers
Resource: https://rummagene.com/

Genes (25):
- ACTA2 (actin alpha 2, smooth muscle)
- ANKRD22 (ankyrin repeat domain 22)
- ATAD1 (ATPase family AAA domain containing 1)
- FAM25A (family with sequence similarity 25 member A)
- FAM25C (family with sequence similarity 25 member C)
- FAM25G (family with sequence similarity 25 member G)
- FAS (Fas cell surface death receptor)
- GLUD1 (glutamate dehydrogenase 1)
- GLUD2 (glutamate dehydrogenase 2)
- LIPF (lipase F, gastric type)
- LIPK (lipase family member K)
- LIPM (lipase family member M)
- LIPN (lipase family member N)
- MINPP1 (multiple inositol-polyphosphate phosphatase 1)
- NUTM2A (NUT family member 2A)
- NUTM2B (NUT family member 2B)
- NUTM2D (NUT family member 2D)
- NUTM2E (NUT family member 2E)
- NUTM2F (NUT family member 2F)
- NUTM2G (NUT family member 2G)
- PAPSS2 (3'-phosphoadenosine 5'-phosphosulfate synthase 2)
- PTEN (phosphatase and tensin homolog)
- RNLS (renalase, FAD dependent amine oxidase)
- SHLD2 (shieldin complex subunit 2)
- STAMBPL1 (STAM binding protein like 1)
